Compound: PD228280
Species: Homo sapiens
Database: Probes & Drugs

Targets (7):
- TGR: biochemical pActivity 5.5
- NPC1 (NPC intracellular cholesterol transporter 1): biochemical pActivity 5.45
- RAB9A (RAB9A, member RAS oncogene family): biochemical pActivity 5.3
- TDP1 (tyrosyl-DNA phosphodiesterase 1): biochemical pActivity 4.45
- DNAB: biochemical pActivity 4.41
- GPR35 (G protein-coupled receptor 35): biochemical pActivity 5.9; cellular pActivity 5.02
- RAD51 (RAD51 recombinase): biochemical pActivity 4.29
